Organism: Xenopus laevis
Source: Gene Ontology annotations
Aspect: molecular function
Evidence codes: IDA direct assay; IEA electronic annotation; ISS sequence or structural similarity

Genes annotated directly (12):
- sox7.L (SRY-box 7 L homeolog): enables, IDA PMID:15680368
- pou5f3.3.L (POU class 5 homeobox 3, gene 3 L homeolog): enables, IDA PMID:17541407
- gata4.S (GATA binding protein 4 S homeolog): enables, IDA PMID:9566909
- znf143.S (zinc finger protein 143 S homeolog): enables, IDA PMID:9009278; IDA PMID:9566884
- ilf3.S (interleukin enhancer binding factor 3 S homeolog): enables, IDA PMID:18636753; IDA PMID:9710639
- pou5f3.2.L (POU class 5 homeobox 3, gene 2 L homeolog): enables, IDA PMID:15292233; IDA PMID:17541407; IDA PMID:18922797
- gtf2ird1.S (GTF2I repeat domain containing 1 S homeolog): enables, IDA PMID:11937490; IDA PMID:16055724; IDA PMID:18922797
- irx1.L (iroquois homeobox 1 L homeolog): enables, IDA PMID:11171338
- gata5.S (GATA binding protein 5 S homeolog): enables, IDA PMID:9566909
- zbtb33.S (zinc finger and BTB domain containing 33 S homeolog): enables, IDA PMID:15543138
- foxh1.L (forkhead box H1 L homeolog): enables, IDA PMID:11937490
- vegt.L (vegt protein L homeolog): enables, IDA PMID:17541407

Genes annotated directly: enables, IEA (35):
- atmin.L (ATM interactor L homeolog)
- irf1.L (interferon regulatory factor 1 L homeolog)
- irf1.S (interferon regulatory factor 1 S homeolog)
- irf10.L (interferon regulatory factor 10 L homeolog)
- irf2.L (interferon regulatory factor 2 L homeolog)
- irf2.S (interferon regulatory factor 2 S homeolog)
- irf3.L (interferon regulatory factor 3 L homeolog)
- irf3.S (interferon regulatory factor 3 S homeolog)
- irf4.S (interferon regulatory factor 4 S homeolog)
- irf5.L (interferon regulatory factor 5 L homeolog)
- irf5.S (interferon regulatory factor 5 S homeolog)
- irf6.2.L (interferon regulatory factor 6, gene 2 L homeolog)
- irf6.S (interferon regulatory factor 6 S homeolog)
- irf7.L (interferon regulatory factor 7 L homeolog)
- irf8.L (interferon regulatory factor 8 L homeolog)
- irf8.S (interferon regulatory factor 8 S homeolog)
- irf9.L (interferon regulatory factor 9 L homeolog)
- irf9.S (interferon regulatory factor 9 S homeolog)
- klf15.2.L (Kruppel-like factor 15, gene 2 L homeolog)
- klf15.2.S (Kruppel-like factor 15, gene 2 S homeolog)
- klf15.L (KLF transcription factor 15 L homeolog)
- klf15.S (KLF transcription factor 15 S homeolog)
- nr1d2.L (nuclear receptor subfamily 1 group D member 2 L homeolog)
- nr1d2.S (nuclear receptor subfamily 1 group D member 2 S homeolog)
- prdm5.L (PR domain 5 L homeolog)
- taf2.L (TATA-box binding protein associated factor 2 L homeolog)
- taf2.S (TATA-box binding protein associated factor 2 S homeolog)
- tbl1xr1.L (transducin (beta)-like 1 X-linked receptor 1 L homeolog)
- tbl1xr1.S (transducin (beta)-like 1 X-linked receptor 1 S homeolog)
- tfcp2.L (transcription factor CP2 L homeolog)
- tp53.L (tumor protein p53 L homeolog)
- tp63.L (tumor protein p63 L homeolog)
- tp63.S (tumor protein p63 S homeolog)
- tp73.L (tumor protein p73 L homeolog)
- tp73.S (tumor protein p73 S homeolog)

Genes annotated directly: enables, ISS (13):
- brd4.S (bromodomain containing 4 S homeolog)
- cdx1.S (caudal type homeobox 1 S homeolog)
- brd4.L (bromodomain containing 4 L homeolog)
- pax8.L (paired box 8 L homeolog)
- atoh7.L (atonal bHLH transcription factor 7 L homeolog)
- atoh7.S (atonal bHLH transcription factor 7 S homeolog)
- irx1.S (iroquois homeobox 1 S homeolog)
- creb3l2.L (cAMP responsive element binding protein 3-like 2 L homeolog)
- ilf3.L (interleukin enhancer binding factor 3 L homeolog)
- foxk2.L (forkhead box K2 L homeolog)
- foxc1.L (forkhead box C1 L homeolog)
- rnf10.S (ring finger protein 10 S homeolog)
- carm1.S (coactivator associated arginine methyltransferase 1 S homeolog)

Further genes annotated to more specific terms (139):
- brf2.S (BRF2 general transcription factor IIIB subunit S homeolog)
- eomes.S (eomesodermin S homeolog)
- rfx2.S (regulatory factor X2 S homeolog)
- zic4.L (Zic family member 4 L homeolog)
- pax6.L (paired box 6 L homeolog)
- zic5.S (Zic family member 5 S homeolog)
- e2f1.L (E2F transcription factor 1 L homeolog)
- zic3.L (Zic family member 3 L homeolog)
- glis2.S (GLIS family zinc finger 2 S homeolog)
- stat6.L (signal transducer and activator of transcription 6 L homeolog)
- e2f6.L (E2F transcription factor 6 L homeolog)
- tbxt.S (T-box transcription factor T S homeolog)
- tbx3.S (T-box 3 S homeolog)
- vegt.S (vegt protein S homeolog)
- tet3.S (tet methylcytosine dioxygenase 3 S homeolog)
- foxo3.L (forkhead box O3 L homeolog)
- rbmx.S (RNA binding motif protein X-linked S homeolog)
- mef2c.L (MADS box transcription enhancer factor 2, polypeptide C (myocyte enhancer factor 2C) L homeolog)
- gli2.L (GLI family zinc finger 2 L homeolog)
- tbx15.L (T-box 15 L homeolog)
- tbx1.L (T-box 1 L homeolog)
- purb.L (purine-rich element binding protein B L homeolog)
- gli3.L (GLI family zinc finger 3 L homeolog)
- tbx2.S (T-box 2 S homeolog)
- nr1d1.L (nuclear receptor subfamily 1 group D member 1 L homeolog)
- mef2a.S (myocyte enhancer factor 2A S homeolog)
- nfe2.L (nuclear factor, erythroid 2 L homeolog)
- gli3.S (GLI family zinc finger 3 S homeolog)
- prdm1.S (PR domain 1 S homeolog)
- nfe2l2.S (NFE2 like bZIP transcription factor 2 S homeolog)
- mga.L (MGA, MAX dimerization protein L homeolog)
- nkx2-1.L (NK2 homeobox 1 L homeolog)
- dhx9.L (DEAH-box helicase 9 L homeolog)
- rbpj.L (recombination signal binding protein for immunoglobulin kappa J region L homeolog)
- e2f4.S (E2F transcription factor 4 S homeolog)
- tbx5.L (T-box 5 L homeolog)
- gabpa.S (GA binding protein transcription factor subunit alpha S homeolog)
- tbxt.L (T-box transcription factor Tr L homeolog)
- purg.L (purine-rich element binding protein G L homeolog)
- hnf4a.L (hepatocyte nuclear factor 4 alpha L homeolog)
- gtf2b.L (general transcription factor 2B L homeolog)
- etv6.L (ETS variant transcription factor 6 L homeolog)
- tbx20.L (T-box 20 L homeolog)
- zic4.S (Zic family member 4 S homeolog)
- tbx4.L (T-box 4 L homeolog)
- purb.S (purine-rich element binding protein B S homeolog)
- tbxt.2.S (T, brachyury homolog, gene 2 S homeolog)
- relb.S (v-rel avian reticuloendotheliosis viral oncogene homolog B S homeolog)
- nkx2-4.S (NK2 homeobox 4 S homeolog)
- gli1.L (GLI family zinc finger 1 L homeolog)
- mef2d.L (myocyte enhancer factor 2D L homeolog)
- maz.S (MYC associated zinc finger protein S homeolog)
- e2f5.S (E2F transcription factor 5 S homeolog)
- usf2.L (upstream transcription factor 2, c-fos interacting L homeolog)
- hnf4b.L (hepatocyte nuclear factor 4, beta L homeolog)
- nfe2l2.L (NFE2 like bZIP transcription factor 2 L homeolog)
- nkx2-4.L (NK2 homeobox 4 L homeolog)
- glis3.S (GLIS family zinc finger 3 S homeolog)
- e2f8.L (E2F transcription factor 8 L homeolog)
- tbx3.L (T-box 3 L homeolog)
- etv6.S (ETS variant transcription factor 6 S homeolog)
- coe3l.L (COE3-like L homeolog)
- tbx1.S (T-box 1 S homeolog)
- tcf21.L (transcription factor 21 L homeolog)
- mef2a.L (myocyte enhancer factor 2A L homeolog)
- tbx22.S (T-box 22 S homeolog)
- nfat5.L (nuclear factor of activated T cells 5 L homeolog)
- hnf4g.S (hepatocyte nuclear factor 4 gamma S homeolog)
- pax6.S (paired box 6 S homeolog)
- maz.L (MYC associated zinc finger protein L homeolog)
- yy1.S (YY1 transcription factor S homeolog)
- zic1.L (Zic family zinc finger 1 L homeolog)
- e2f5.L (E2F transcription factor 5 L homeolog)
- e2f1.S (E2F transcription factor 1 S homeolog)
- hnf4g.L (hepatocyte nuclear factor 4 gamma L homeolog)
- zic2.S (Zic family member 2 S homeolog)
- znf536.L (zinc finger protein 536 L homeolog)
- tbx18.S (T-box 18 S homeolog)
- znf750.L (zinc finger protein 750 L homeolog)
- vezf1.L (vascular endothelial zinc finger 1 L homeolog)
- nfat5.S (nuclear factor of activated T cells 5 S homeolog)
- tcf12.L (transcription factor 12 (HTF4, helix-loop-helix transcription factors 4) L homeolog)
- hnf4a.S (hepatocyte nuclear factor 4 alpha S homeolog)
- znf281.L (zinc finger protein 281 L homeolog)
- glis3.L (GLIS family zinc finger 3 L homeolog)
- insm1.L (insulinoma associated 1 L homeolog)
- taf1b.L (TATA-box binding protein associated factor, RNA polymerase I, B L homeolog)
- relb.L (v-rel avian reticuloendotheliosis viral oncogene homolog B L homeolog)
- nfe2l1.L (NFE2 like bZIP transcription factor 1 L homeolog)
- dmrt1.L (doublesex and mab-3 related transcription factor 1 L homeolog)
- yy1.L (YY1 transcription factor L homeolog)
- srf.S (serum response factor S homeolog)
- eomes.L (eomesodermin L homeolog)
- gli1.S (GLI family zinc finger 1 S homeolog)
- gli2.S (GLI family zinc finger 2 S homeolog)
- prdm1.L (PR domain 1 L homeolog)
- tbx21.L (T-box 21 L homeolog)
- zic5.L (Zic family member 5 L homeolog)
- rfx7.L (regulatory factor X7 L homeolog)
- mef2d.S (myocyte enhancer factor 2D S homeolog)
- tbx18.L (T-box 18 L homeolog)
- nfe2l3.S (NFE2 like bZIP transcription factor 3 S homeolog)
- hnf4b.S (hepatocyte nuclear factor 4, beta S homeolog)
- top1.L (DNA topoisomerase I gene 1 L homeolog)
- zfhx3.L (zinc finger homeobox 3 L homeolog)
- foxn4.S (forkhead box N4 S homeolog)
- tbx5.S (T-box 5 S homeolog)
- myod1.S (myogenic differentiation 1 S homeolog)
- e2f3.S (E2F transcription factor 3 S homeolog)
- usf1.S (upstream transcription factor 1 S homeolog)
- nfe2.S (nuclear factor, erythroid 2 S homeolog)
- zic1.S (Zic family zinc finger 1 S homeolog)
- rbpj.S (recombination signal binding protein for immunoglobulin kappa J region S homeolog)
- mef2c.S (MADS box transcription enhancer factor 2, polypeptide C (myocyte enhancer factor 2C) S homeolog)
- srf.L (serum response factor L homeolog)
- e2f7.S (E2F transcription factor 7 S homeolog)
- e2f6.S (E2F transcription factor 6 S homeolog)
- znf281.S (zinc finger protein 281 S homeolog)
- zfhx3.S (zinc finger homeobox 3 S homeolog)
- gabpa.L (GA binding protein transcription factor subunit alpha L homeolog)
- e2f7.L (E2F transcription factor 7 L homeolog)
- stat6.S (signal transducer and activator of transcription 6 S homeolog)
- e2f4.L (E2F transcription factor 4 L homeolog)
- prmt5.S (protein arginine methyltransferase 5 S homeolog)
- vezf1.S (vascular endothelial zinc finger 1 S homeolog)
- pura.L (purine-rich element binding protein A L homeolog)
- e2f3.L (E2F transcription factor 3 L homeolog)
- tbx4.S (T-box 4 S homeolog)
- tcf3.L (transcription factor 3 L homeolog)
- tbx22.L (T-box 22 L homeolog)
- usf2.S (upstream transcription factor 2, c-fos interacting S homeolog)
- myod1.L (myogenic differentiation 1 L homeolog)
- tet3.L (tet methylcytosine dioxygenase 3 L homeolog)
- glis2.L (GLIS family zinc finger 2 L homeolog)
- nfe2l1.S (NFE2 like bZIP transcription factor 1 S homeolog)
- tbx2.L (T-box 2 L homeolog)
- nkx2-5.S (NK2 homeobox 5 S homeolog)
- nfe2l3.L (NFE2 like bZIP transcription factor 3 L homeolog)
- zic2.L (Zic family member 2 L homeolog)

GO term: transcription cis-regulatory region binding
Binding to a specific sequence of DNA that is part of a regulatory region that controls transcription of that section of the DNA. The transcribed region might be described as a gene, cistron, or operon.
Identifier: GO:0000976
Synonyms: transcription regulatory region sequence-specific DNA binding
Parent terms: is a transcription regulatory region nucleic acid binding; is a sequence-specific double-stranded DNA binding
Child terms with annotated genes: RNA polymerase II transcription regulatory region sequence-specific DNA binding (134); cis-regulatory region sequence-specific DNA binding (96); RNA polymerase III transcription regulatory region sequence-specific DNA binding (1); core promoter sequence-specific DNA binding (3); RNA polymerase I transcription regulatory region sequence-specific DNA binding (1); purine-rich negative regulatory element binding (4)
